# phosphoribosylamine-glycine ligase activity

Organism: Schizosaccharomyces pombe
Source: Gene Ontology annotations
Aspect: molecular function
Evidence codes: IBA biological aspect of ancestor; IDA direct assay; IEA electronic annotation; IMP mutant phenotype

Catalysis of the reaction: 5-phospho-D-ribosylamine + ATP + glycine = N(1)-(5-phospho-D-ribosyl)glycinamide + ADP + 2 H+ + phosphate.

Genes annotated directly (1):
- ade1 (phosphoribosylamine-glycine ligase/phosphoribosylformylglycinamidine cyclo-ligase): enables, IMP PMID:3502942; IDA PMID:967158; IEA; IBA

Identifier: GO:0004637
Parent terms: is a ligase activity, forming carbon-nitrogen bonds
